Gene set: CPC-N
Species: Homo sapiens
Database: Harmonizome dataset Sanger Dependency Map Cancer Cell Line Proteomics
Description: cell line derived from Small Cell Lung Carcinoma Metastasis (Cell Model Passports, SIDM00953)
Link: https://cellmodelpassports.sanger.ac.uk/passports/SIDM00953
Set type: cell line
Association: gene-cell line associations by differential expression of genes across cell lines
Measurement: protein expression by mass spectrometry

Higher abundance (98):
IDE, PPAT, TSPAN3, ABCF1, PTBP1, TDP2, SIX1, CORO2A, MAP1S, RING1, KIF21A, ILKAP, ADGRF5, PM20D2, CMYA5, U2SURP, TJAP1, TELO2, LRRC20, PIN1, BPHL, NEBL, RBM27, TMX4, MTA1,
SAP30, RBM17, TP53BP1, PDXP, EYA1, BLTP3A, MPST, NEDD1, ACYP1, PNISR, RNF20, POLDIP3, ALYREF, FMR1, SRP14, MBTD1, TCERG1, U2AF2, SPOUT1, BRD2, DAZAP1, SUGP2, HYCC1, ZNF462, RAVER2,
PRP4K, SRSF1, HNRNPA3, PEG3, PAPSS1, SH3GLB2, CHERP, SAMD1, BLMH, RTN4RL2, MRPS30, HNRNPD, RAVER1, MYO6, PTBP2, NPM3, ENAH, TUBB8, RBM39, PSIP1, RNPC3, CELF1, GGPS1, PRC1, NONO,
PPM1E, PSMF1, ENPP4, NUSAP1, NUDT3, DEK, WRNIP1, GCAT, EIF4A2, NCBP2, TMEM205, LDB3, KIFC1, FTO, PDRG1, SRP9, GNL1, ZNF385A, PEX5L, HNRNPDL, ELAVL1, KIF2A, HMGN3-AS1

Lower abundance (97):
CAPNS1, PDSS2, TPPP3, CALHM2, MEF2B, CAPG, OA25, DCLK1, PROCR, CSPG4, ACSL5, MBNL1, ANXA2, PDP1, KCNIP3, ASCC3, ZNF316, SNX29P2, ALDH1L2, TCHHL1, ERLIN1, NCALD, MRPL52, TM7SF3, STAT2,
PTPN6, MIR4645, RAB5A, SNAP23, PPP1R3D, ANTXR2, CXCR4, GPR45, GALE, SCAP, TTF2, STXBP2, COX8A, STX4, TM9SF2, FGFRL1, RBM47, MFN2, LGALS1, ARPC1B, PDLIM4, POLR3E, STOM, ZNF101, PLEC,
ACTBL2, PLEKHG3, NFKBIE, RPP25, HLA-A, SPESP1, ATAD3B, YBX3, LOC105369747, DCBLD2, TTC19, HIPK2, PLOD1, MB, USP24, MAP7D3, DNTTIP1, TSPYL1, ARNT, CAPN1, RHOC, DAP3, UACA, CA14, ANXA1,
SETD2, PLIN3, APOOL, NOC3L, JAG1, TMEM106B, NARS2, HDIP1, MBOAT7, RAB13, TCEAL3, DYNLL1P7, AFF2, SUMF1, FIS1, PPIC, GNAI2, CDH17, TOLLIP, PAPOLG, LOC105376613, PER3
